pseudouridine synthesis
Nakaseomyces glabratus CBS 138, Gene Ontology annotations

The intramolecular conversion of uridine to pseudouridine within an RNA molecule.

Identifier: GO:0001522
Synonyms: pseudouridylation
Parent terms: is a RNA modification
Aspect: biological process
Evidence codes: IEA electronic annotation

Genes annotated directly: acts upstream of or within, IEA (12):
- CAGL0E05764g
- CAGL0J10802g
- CAGL0I08789g
- CAGL0J03718g
- CAGL0H02057g
- CAGL0M03619g
- CAGL0L08998g
- RIB2 (bifunctional DRAP deaminase/tRNA pseudouridine synthase RIB2)
- CAGL0L04114g
- CAGL0K01485g
- CAGL0M05797g
- CAGL0H03685g
